# ZBTB7B (zinc finger and BTB domain containing 7B)

Organism: Homo sapiens
Source: ChEA3 tissue library, osteoblast
Content: genes co-expressed with the factor in samples of this tissue

Co-expressed genes (300):
KDM6B, DNAJB2, TSKU, TMEM79, FGFR1, SNX33, RP11-903H12.5, ZBTB7A, TSHZ1, P2RY11, FASTK, IGSF8, NDN, WNT11, UNKL, VSIG10L, TPBG, PPP1R3F, RAB40C, ULK1, HDAC11, SLC66A2, FKRP, CENPBD2P, DPP7,
PLIN2, SLC75A1, MRC2, CNPY4, KIAA2013, PARM1, MAU2, SLC6A8, COLGALT1, AMPD2, GAA, SEMA4B, KLHL26, ZBTB45, PRDM1, EFS, PCGF1, TGIF1, NBL1, LPCAT1, APH1B, MAP3K10, ANG, SLC10A3, PHLDA3,
SFTPD, SERPING1, RUSF1, ADRA1B, NUDT18, ERMP1, TMEM129, RARA, GRAMD4, SLC38A10, PTGS1, NR1H2, BSDC1, RNF187, GRN, TOM1, TNFAIP3, SLCO3A1, OS9, GNPTG, OPRL1, NAXD, HCG4P3, CFAP410, ZBTB22,
NPAS2, COL7A1, SLC12A7, NYAP1, TNFSF13B, B3GNT9, CERS2, RAB11FIP5, METRNL, PAQR7, PNPLA6, KDM4B, ABCF3, UPF1, SOX12, GRIA3, LDB1, IRF2BPL, TBKBP1, MAPK7, EHD3, SIRPA, BCL9L, DUSP1, CNOT12,
AEBP1, PGRMC1, PRKY, A4GALT, INF2, TPRA1, HLA-J, ADGRA2, OSBPL5, CTDSP1, DVL1, GRIA1, SPNS2, ZFP36L1, CEBPB, ANKRD24, SLC25A42, ATP13A1, USF2, CBX7, APBB1IP, ORAI3, PKD1, GRINA, MMP14,
ADCK2, SLC4A2, ERGIC1, ALDH3B1, TTTY25P, METTL25B, GGT1, DGCR2, DLG4, SHOX2, SIN3B, CRTC1, CHST2, THNSL2, AGAP3, LMO4, IRAK3, CBX4, VEGFA, FBXL12, PRL, CHKB-CPT1B, ISLR, TSPAN4, TMED4,
ITPR1, ZBTB17, NUCB1, SDF4, MKNK2, OBSCN, IRS1, SLC35B2, COL27A1, LZTS2, ZSWIM8, UBE3B, MMP19, UCN, TOB2, SLC2A10, MAN2B1, MGAT1, ELL2, PEDS1-UBE2V1, DNAAF9, MCOLN1, P4HA3, BHMT2, CD40,
MZB1, TG, TCIRG1, RAB20, EFL1, C14orf132, KNDC1, DPT, RGS2, ADAMTS1, STRA6, AGPAT4, WASH2P, PLXNB2, ZNF710, WNT2, SPRN, VGLL4, ABCC10, TBC1D9B, ADM, CPT1B, DKK1, NYNRIN, DNASE1,
DEPP1, H6PD, PTGES, CD81, GPR137, TMEM140, MAPK13, ID2, EVC, EGLN2, ARAP1, HK2, IGBP1P5, CFD, HSD11B1, UBXN6, ICAM5, SLC16A3, RSPO3, RBMS1P1, MEF2D, CHI3L2, TMEM94, CLDN7, TRADD,
TMEM250, KHNYN, ANGPTL4, RGL3, SPNS1, CIC, ADPRHL1, STARD3, AP000347.4, ST3GAL1, CLU, TMEM259, PMEPA1, IRS2, MST1, ZNF517, MAN2B2, FO538757.1, GADD45B, RPL23AP7, CTSA, TRIB1, MAMDC4, SIX5, RAB43,
PTK2B, ZBTB4, CSNK1E, RP6-186E3.1, PSAP, TMEM115, OAF, HLA-G, XYLT2, C1QTNF1, TMEM63B, MST1P2, CSF1, RECK, RNF44, MASP1, ERN1, C1S, FOXF2, SLC45A1, SLC26A11, FURIN, TMEM184B, HLA-H, SYTL5,
ADAMTSL4, SOCS1, PLXND1, SLC17A5, TSKS, SOD3, LRP10, ITPKC, ABL1, ZNF497, CTSF, B4GALT7, ZNF513, THAP8, HAGHL, NFIL3, AGTRAP, TMEM35B, SLC41A3, PFKFB4, PITX1, SAMD4B, NR1D1, VKORC1, C1R
